ilf3
Homo sapiens, Harmonizome dataset GeneRIF Biological Term Annotations

interleukin enhancer binding factor 3, 90kDa. This gene encodes a double-stranded RNA (dsRNA) binding protein that complexes with other proteins, dsRNAs, small noncoding RNAs, and mRNAs to regulate gene expression and stabilize mRNAs. This protein (NF90, ILF3) forms a heterodimer with a 45 kDa transcription factor (NF45, ILF2) required for T-cell expression of interleukin 2. This complex has been shown to affect the redistribution of nuclear mRNA to the cytoplasm. Knockdown of NF45 or NF90 protein retards cell growth, possibly by inhibition of mRNA stabilization. In contrast, an isoform (NF110) of this gene that is predominantly restricted to the nucleus has only minor effects on cell growth when its levels are reduced. Alternative splicing results in multiple transcript variants encoding distinct isoforms.[provided by RefSeq, Dec 2014] (NCBI Entrez Gene Database, 3609)

Set type: biological term
Association: gene-biological term associations from literature-supported statements describing functions of genes
Measurement: association by literature curation

Genes (11):
ERCC3, SYVN1, ILF3, MIR193B, GABPA, PLAU, MIR181A1, ERCC1, MIR193A, XPO5, BTN2A1
